Set: GOBP_MATERNAL_PROCESS_INVOLVED_IN_FEMALE_PREGNANCY
Species: Mus musculus
Database: MSigDB 2026.2.Mm, GO biological process
Description: maternal process involved in female pregnancy
Exact source: GO:0060135

Members (68):
Ccl2 Stc2 Angpt2 Cbs Prdm1 Rxra Cited2 Ctsb Adcy7 Vdr Ptn Bmpr2 Csmd1 Dazap1 Pgr Ar Ace2 Mtor Tcf23 Ptgis Ghrl Bsg Rxrb Hmx3 Parp2
Epor Prl8a2 Ndp Stox2 Ash1l Ldoc1 Il11ra1 Kpna6 Ptgfr Prnp Dcaf13 Ndrg3 Nr2f2 Mapk1 Esr1 Rgs2 Cdh1 Prdx3 Men1 Nodal Junb Ctsl Ptgs2 Ghsr Wnt4
Gm28040 Ihh Havcr2 Pla2g4a Tppp3 Ube2a Npff Dedd Ppard Stc1 Mapk3 Agrp Parp1 Akt1 Tmed2 Lif Ptger2 Med1
